(2R)-2-hydroxycarboxylate dehydrogenase activity
Caenorhabditis elegans, Gene Ontology annotations

Catalysis of the activity: a (2R)-2-hydroxycarboxylate + FAD + H+ = a 2-oxocarboxylate + FADH2.

Identifier: GO:0140174
Parent terms: is a (2R)-oxo-acid reductase activity
Aspect: molecular function
Evidence codes: IEA electronic annotation

Genes annotated directly (1):
- F32D8.12 (D-lactate dehydrogenase (cytochrome)): enables, IEA
